thyroid cancer
Homo sapiens, DISEASES (Jensen lab), knowledge channel; confidence from 1 to 5

An endocrine gland cancer located in the thyroid gland located in the neck below the thyroid cartilage.

Identifier: DOID:1781
Synonyms: cancer of the thyroid; cancer of thyroid; malignant neoplasm of thyroid gland; malignant tumour of thyroid gland; thyroid cancers; thyroid gland cancer
Parent terms: is a endocrine gland cancer; is a Thyroid Neoplasms
Child terms with annotated genes: thyroid gland carcinoma (6)

Genes annotated directly: confidence 4, AmyCo (6):
CALCA, CALCB, APCS, CHGB, APOE, APOA4
